BL442 (EP300)
Homo sapiens, Harmonizome dataset NURSA Protein Complexes

Set type: protein complex
Association: protein-protein complex associations by identification of protein in complex recovered using IP-MS
Measurement: protein complex by immuno-precipitation followed by mass spectrometry

Genes (82):
- ACTB (actin beta)
- ANLN (anillin, actin binding protein)
- APOE (apolipoprotein E)
- BRD8 (bromodomain containing 8)
- CCAR2 (cell cycle and apoptosis regulator 2)
- CCDC106 (coiled-coil domain containing 106)
- CDH23 (cadherin related 23)
- CHCHD2 (coiled-coil-helix-coiled-coil-helix domain containing 2)
- CLCF1 (cardiotrophin like cytokine factor 1)
- CREBBP (CREB binding lysine acetyltransferase)
- DCD (dermcidin)
- DDB1 (damage specific DNA binding protein 1)
- DDX39A (DExD-box helicase 39A)
- DDX5 (DEAD-box helicase 5)
- DSP (desmoplakin)
- EDC4 (enhancer of mRNA decapping 4)
- EEF1A1 (eukaryotic translation elongation factor 1 alpha 1)
- EIF4A1 (eukaryotic translation initiation factor 4A1)
- EIF4A3 (eukaryotic translation initiation factor 4A3)
- EP300 (EP300 lysine acetyltransferase)
- EPB41L3 (erythrocyte membrane protein band 4.1 like 3)
- ETS2 (ETS proto-oncogene 2, transcription factor)
- EXOSC4 (exosome component 4)
- FEN1 (flap structure-specific endonuclease 1)
- FHL3 (four and a half LIM domains 3)
- FLNA (filamin A)
- GTF2I (general transcription factor IIi)
- HCFC1 (host cell factor C1)
- HDAC1 (histone deacetylase 1)
- HMBOX1 (homeobox containing 1)
- HNRNPK (heterogeneous nuclear ribonucleoprotein K)
- HNRNPU (heterogeneous nuclear ribonucleoprotein U)
- HSP90AB1 (heat shock protein 90 alpha family class B member 1)
- HSPA1A (heat shock protein family A (Hsp70) member 1A)
- HSPA1L (heat shock protein family A (Hsp70) member 1 like)
- HSPA5 (heat shock protein family A (Hsp70) member 5)
- HSPA8 (heat shock protein family A (Hsp70) member 8)
- HSPB1 (heat shock protein family B (small) member 1)
- IQGAP1 (IQ motif containing GTPase activating protein 1)
- KHDRBS1 (KH RNA binding domain containing, signal transduction associated 1)
- KIAA1549 (KIAA1549)
- LMNA (lamin A/C)
- LONP1 (lon peptidase 1, mitochondrial)
- MAD1L1 (mitotic arrest deficient 1 like 1)
- MATR3 (matrin 3)
- MDC1 (mediator of DNA damage checkpoint 1)
- MUCL1 (mucin like 1)
- NDRG1 (N-myc downstream regulated 1)
- NPEPL1 (aminopeptidase like 1)
- NUCLEOLIN (nucleolin multifunctional protein)
- NUMA1 (nuclear mitotic apparatus protein 1)
- PARP1 (poly(ADP-ribose) polymerase 1)
- PCBP1 (poly(rC) binding protein 1)
- PCBP2 (poly(rC) binding protein 2)
- PCMT1 (protein-L-isoaspartate (D-aspartate) O-methyltransferase)
- PTBP1 (polypyrimidine tract binding protein 1)
- RAB37 (RAB37, member RAS oncogene family)
- RBBP4 (RB binding protein 4, chromatin remodeling factor)
- RFC2 (replication factor C subunit 2)
- RFC4 (replication factor C subunit 4)
- RFC5 (replication factor C subunit 5)
- RPL7 (ribosomal protein L7)
- RPL8 (ribosomal protein L8)
- RPLP2 (ribosomal protein lateral stalk subunit P2)
- RPS4X (ribosomal protein S4 X-linked)
- RUVBL1 (RuvB like AAA ATPase 1)
- RUVBL2 (RuvB like AAA ATPase 2)
- SEPTIN10 (septin 10)
- SEPTIN2 (septin 2)
- SEPTIN9 (septin 9)
- SLCO4C1 (solute carrier organic anion transporter family member 4C1)
- SPAG9 (sperm associated antigen 9)
- SYNE3 (spectrin repeat containing nuclear envelope family member 3)
- TJP2 (tight junction protein 2)
- TOP2A (DNA topoisomerase II alpha)
- TRIP13 (thyroid hormone receptor interactor 13)
- TUBA1C (tubulin alpha 1c)
- TUBA4A (tubulin alpha 4a)
- TUBB (tubulin beta class I)
- TUBB4B (tubulin beta 4B class IVb)
- UBAP2L (ubiquitin associated protein 2 like)
- WDHD1 (WD repeat and HMG-box DNA binding protein 1)
